Organism: Homo sapiens
Source: ChEA3 tissue library, heart
Content: genes co-expressed with the factor in samples of this tissue

Co-expressed genes (300):
OR4A7P, OR4A1P, GS1-257G1.1, VPS35P1, CXADRP2, APOOP5, RP11-751L19.1, HMGB1P44, RP5-1053E7.3, ARB2BP, RP11-84H6.1, SNRPEP6, THAP12P3, RP11-777J24.1, CHTF8P1, HNRNPA1P63, GOLGA6L2, RPL17P44, RP11-529G21.3, RPL12P2, HNRNPA1P42, METTL15P3, LL0XNC01-39B3.1, RP11-447H19.3, RP11-700P18.1,
RP11-340I6.6, RP4-775C13.1, RP11-558O12.1, RPS3AP40, RPSAP55, MTND6P2, IL6STP1, HNRNPA3P10, PRB1, AP000281.1, ZNF355P, OR2BH1P, NPM1P48, PPIAP11, SETP22, RPL17P43, SUMO2P1, AC083862.6, RP11-111F16.2, TNP2, NHP2P2, RPS23P8, CYCSP45, RP11-420O16.2, RPL17P33,
WDR82P1, RP11-90H3.1, SETP4, RP11-305B6.1, MTCO2P15, RP11-57B24.1, TNFSF18, AC078899.1, RPS26P47, EIF4BP8, CAP1P2, HSPD1P10, AC104297.1, CBX3P1, RPSAP45, RP11-92K2.2, HNRNPA1P10, R3HDM2P1, NPM1P5, RPL15P20, BLZF2P, RP1-169K13.3, SERBP1P1, RP11-367G18.2, AC108868.3,
HHIP, ST13P19, FOSL1P1, ZNF962P, MTND5P25, AC073109.2, MTND1P36, RP11-136F16.2, RPL21P28, BCAP31P1, CYLC2, AC020983.5, NOL8P1, AC009506.2, RPL7P44, AC125238.2, RP11-3D23.1, RPL29P22, NPM1P2, PSMC1P2, DNAJC8P1, RP11-106E7.1, TAS2R9, RPS17P1, KCTD9P5,
RPL21P120, POM121L14P, MTATP6P15, RPL5P9, RP11-25H11.1, ATP1B3P1, EIF4EP2, PPIAP6, PRB4, AC083873.4, RPS27AP1, RPL3P10, L34079.2, RP11-754I20.3, RP1-232L22__B.1, RP11-36C20.1, RP11-18M17.1, RPL7P18, ZBTB8OSP1, MTND4P23, RPL9P32, YBX1P4, C1GALT1P2, BMX, RP11-307L3.2,
RPL23AP95, GAPDHP73, RPL29P11, MTND2P26, RP11-512F24.1, MTCO1P24, RP11-778J16.2, RP11-134K13.2, RP11-19G24.1, CACYBPP2, GS1-44D20.1, RP11-132G19.3, RP11-701I24.1, CFAP126, RP11-480D4.4, RP11-170N16.2, HAUS6P3, RP11-548K12.10, RPL5P3, HNRNPA1P67, RP4-592A1.2, RP11-114F3.2, HNRNPA1P25, MTCYBP3, AC007790.4,
HNRNPA3P11, AK4P4, RP11-38C17.1, MTCYBP32, RP5-933K21.2, OR56B2, RBMX2P1, DPRXP1, RP11-478C1.8, TMEM225, HNRNPA1P50, AC093850.1, PRAMEF1, MOS, RP11-206F17.2, OR10A2, RP11-548K12.1, YWHAZP5, RP11-488L18.1, RP11-460N11.2, FUCA1P1, CTA-85E5.6, HSPD1P16, EEF1GP2, VDAC1P11,
XPOTP1, RP4-814D15.2, RPL26P19, RP11-819M15.1, BNIP3P4, RP11-241J12.3, GAPDHP59, RP11-1109M24.14, RPL9P7, SPATA2P1, RP11-183G22.1, MRPS33P4, AKIRIN1P2, SPATA31D3, RP5-882O7.4, ATP5PBP6, PPIAP15, RP11-173A8.2, ARF4P1, MYL6P5, KCNMB3P1, CTD-2090I13.3, MAPRE1P1, HSPA8P16, ADGRG4,
PLEKHG7, HMGB3P10, ERVFRD-3, RPS3AP4, RPEP1, RP11-318A15.7, AP000357.4, RP11-411G7.2, XRCC6P5, RP4-591B8.2, GLRX3P2, CTC-448F2.3, ZBTB8OSP2, FTH1P3, HNRNPA1P1, STYK1, RPL7AP6, NPM1P21, RP11-126O22.5, RP11-874G11.1, RPS17P13, AC015688.3, FREM3, USP17L3, RP11-802O23.4,
NXPE4, AC002310.17, MTCO1P40, SCOCP1, OR7E109P, RP11-525G12.1, RPSAP76, EIF3LP2, KRT8P18, SEPTIN14P12, MTND4P13, RP11-777B9.1, AC009487.6, HNRNPA1P4, TMX2-CTNND1, ADAM1A, RP11-534L20.4, OR52B6, NUTF2P5, EEF1A1P22, HNRNPA3P12, RPL7P27, RPL12P33, RPL12P44, SPMIP3,
RP11-613H2.2, RPS3AP6, CTD-2325A15.3, RP11-671E7.1, AMD1P2, FAM124B, H4C12, YWHAEP5, EIF5P1, OPRPN, UPF3AP1, RHEBP2, CTC-278L1.1, RP11-262M14.2, MC2R, LIPF, KIF4B, ESM1, FNTAP2, POTEJ, OLA1P1, RPL19P14, PIWIL3, POTEB, ALG1L10P,
AC018463.5, RP11-140L24.4, RP11-1134I14.2, MTND4P16, TNRC18P1, RP11-409C19.2, RPL12P42, RP11-720N19.1, HNRNPA1P21, SUMO2P7, SPATA31D4, RP11-384B12.2, OR52N5, RPS4XP2, MTCO3P42, AC098826.4, MIMS3P, RP13-210D15.8, RPL34P6, EIF1AXP1, RCN1P1, HNRNPA1P36, RP11-715J22.1, RPL3P9, AC103564.6

Transcription factor: ZNF705G (zinc finger protein 705G)
